Disease: mitochondrial complex V (ATP synthase) deficiency nuclear type 6
Species: Xenopus laevis
Database: Alliance of Genome Resources disease annotations
Description: A mitochondrial complex V (ATP synthase) deficiency characterized by episodic regression of gross motor skills beginning in early childhood that has material basis in homozygous or compound heterozygous mutation in the ATP5MD gene on chromosome 10q24.33.
Identifier: DOID:0111749
Synonyms: MC5DN6; MITOCHONDRIAL COMPLEX 5 (ATP SYNTHASE) DEFICIENCY, NUCLEAR TYPE 6; mitochondrial complex V deficiency, nuclear type 6
Parent terms: is a mitochondrial complex V (ATP synthase) deficiency
Evidence codes: IEA electronic annotation

Associated genes (2):
- atp5mk.L (ATP synthase membrane subunit k L homeolog): implicated via orthology, IEA based on ATP5MK (Hsa)
- atp5mk.S (ATP synthase membrane subunit k S homeolog): implicated via orthology, IEA based on ATP5MK (Hsa)
